Scavenging by Class B Receptors
Rattus norvegicus, Reactome, Enrichment Map gene sets

Identifier: 10186169
Note: members projected from human orthologs

Genes (4):
Apoa1, Cd36, Scarb1, Apob
